Organism: Homo sapiens
Source: Enrichr library Orphanet Augmented 2021
Set type: genes associated with a disease
Resource: http://www.orphadata.org/

Genes (102):
TRAIP, CDK4, YAE1, RPP40, PSMD14, CTPS1, TTK, CENPW, RCC1, GMNN, CCT3, CDC25A, TARS1, PDIA4, PAK1IP1, PTTG1, ALDH18A1, IARS1, BYSL, KPNA2, KIF4A, WDHD1, NPM1, MTHFD1L, IMPDH2,
PPIA, PDIA6, DCAF13, GART, ARHGAP11A, KIF20A, CDC20, CCT2, C5orf34, NUDCD1, MELK, HSP90B1, CDCA5, NDC1, UBE2T, PBK, TFB2M, ZWILCH, TWNK, HMMR, ILF2, ZWINT, CCT6A, PCNA, BUB1B,
PRDX4, CEP55, DSCC1, TSLIG3A, CCT5, CDC23, XPOT, INTS13, CSE1L, HSPA9, CCT8, TSR1, STT3A, NME1, GTPBP4, RAN, E2F7, CKS2, RARS1, PRMT5, EPRS1, CIP2A, CDCA2, ABCE1, RAD51AP1,
SPDL1, KIF2C, GORAB, GARS1, SHMT2, NPM3, GNL3, PYCR1, CDC45, CCT4, NUF2, HSPD1, DCUN1D5, LRRC59, AHCY, PAICS, CDK1, DARS2, OSTC, RPN2, PPIL1, NCAPG, CSTF2, ACTL6A, CCNB1,
DTL, LRRC42

Gene set: Geroderma osteodysplastica ORPHA:2078
